GO term: citrate-L-glutamate ligase activity
Species: Canis lupus familiaris
Database: Gene Ontology annotations
Description: Catalysis of the reaction: ATP + citrate + L-glutamate = ADP + phosphate + beta-citryl-L-glutamate.
Identifier: GO:0072591
Parent terms: is a ligase activity, forming carbon-nitrogen bonds
Aspect: molecular function
Evidence codes: IBA biological aspect of ancestor

Genes annotated directly (2):
- RIMKLB (ribosomal modification protein rimK like family member B): enables, IBA
- LOC119869240 (beta-citrylglutamate synthase B-like): enables, IBA
